# aromatic compound catabolic process (GO:0019439)

Organism: Mus musculus
Source: miEAA, GO Annotations indirect mature

microRNAs (12):
mmu-miR-214-3p mmu-miR-329-3p mmu-miR-344d-3p mmu-miR-344e-3p mmu-miR-362-3p mmu-miR-410-3p mmu-miR-466f-3p mmu-miR-466i-3p mmu-miR-466l-3p mmu-miR-467f mmu-miR-669f-3p mmu-miR-761
